Organism: Caenorhabditis elegans
Source: Alliance of Genome Resources curated wild-type expression

Genes expressed here (1):
- his-9 (Histone H3): (Nematoda Life Stage, in situ reporter) PMID:22177093

Structure: e3D
Pharyngeal epithelial cells
Identifier: WBbt:0004548
Parent terms: is a e3
